Disease: benign familial infantile seizures 2
Species: Homo sapiens
Database: Rat Genome Database disease ontology annotations
Description: A benign familial infantile epilepsy that is characterized by afebrile partial complex or generalized tonic-clonic seizures occurring between 3 and 12 months of age with a good response to medication and no neurologic sequelae and that has material basis in mutation in the PRRT2 gene on chromosome 16p11.
Identifier: DOID:0081115
Synonyms: Benign Familial Infantile Convulsions 2; BFIC2; BFIS2
Parent terms: is a autosomal dominant disease; is a benign familial infantile epilepsy
Evidence codes: IAGP association of genotype and phenotype

Genes annotated directly (1):
- PRRT2 (proline rich transmembrane protein 2): IAGP from OMIM; IAGP from ClinVar PMID:25741868
